Organism: Xenopus laevis
Source: Gene Ontology annotations
Aspect: molecular function
Evidence codes: IEA electronic annotation; IPI physical interaction; ISA sequence alignment; ISS sequence or structural similarity

Genes annotated directly (7):
- cbarp.L (CACN subunit beta associated regulatory protein L homeolog): enables, IEA
- cbarp.S (CACN subunit beta associated regulatory protein S homeolog): enables, IEA
- fgf13.L (fibroblast growth factor 13 L homeolog): enables, ISS
- fkbp1a.L (FKBP prolyl isomerase 1A L homeolog): enables, ISA PMID:11341768
- itpr1.S (inositol 1,4,5-trisphosphate receptor type 1 S homeolog): enables, IPI with UniProtKB:Q13563 PMID:16223735
- usp10.L (ubiquitin specific peptidase 10 L homeolog): enables, ISS
- usp10.S (ubiquitin specific peptidase 10 S homeolog): enables, ISS

GO term: transmembrane transporter binding
Binding to a transmembrane transporter, a protein or protein complex that enables the transfer of a substance, usually a specific substance or a group of related substances, from one side of a membrane to the other.
Identifier: GO:0044325
Parent terms: is a protein binding
